GO term: cytosolic [4Fe-4S] assembly targeting complex
Species: Homo sapiens
Database: Gene Ontology annotations
Description: A protein complex capable of condensing two 2Fe-2S clusters into one 4Fe-4S center in the cytoplasm and nucleus. In humans it consists of MMS19, CIAO1, CIAO2A/CIAO2B, CIAO3. MMS19, CIAO1 and CIAO2A/CIAO2B form a tight 'core' complex, whereas CIAO3 is an 'external' component of this complex.
Identifier: GO:0097361
Synonyms: CIA targeting complex
Parent terms: is a intracellular protein-containing complex; is a iron-sulfur cluster assembly complex
Aspect: cellular component
Evidence codes: IBA biological aspect of ancestor; IDA direct assay; IEA electronic annotation; IMP mutant phenotype; IPI physical interaction

Genes annotated directly (7):
- NDOR1 (NADPH dependent diflavin oxidoreductase 1): part of, IPI PMID:27519415; IEA
- CIAO1 (cytosolic iron-sulfur assembly component 1): part of, IDA PMID:22678361; IDA PMID:22678362; IDA PMID:23585563; IPI PMID:23585563; 5 more
- CIAPIN1 (cytokine induced apoptosis inhibitor 1): part of, IPI PMID:27519415
- CIAO2A (cytosolic iron-sulfur assembly component 2A): part of, IDA PMID:23891004; IPI PMID:32222833
- CIAO2B (cytosolic iron-sulfur assembly component 2B): part of, IDA PMID:22678361; IDA PMID:22678362; IDA PMID:23585563; IPI PMID:23585563; 3 more
- CIAO3 (cytosolic iron-sulfur assembly component 3): part of, IDA PMID:22678361; IDA PMID:22678362; IDA PMID:23585563; IPI PMID:23585563; 2 more
- MMS19 (MMS19 cytosolic iron-sulfur assembly component): part of, IDA PMID:22678361; IDA PMID:22678362; IDA PMID:23585563; IPI PMID:23585563; 2 more
